Organism: Homo sapiens
Source: Enrichr library lncHUB lncRNA Co-Expression
Set type: genes whose expression correlates most with the named gene across public RNA-seq samples
Resource: https://amp.pharm.mssm.edu/lnchub/

Genes (100):
C6orf163, ANKRD44, S100Z, PARP8, BAZ2B, ZEB2, MDM4, GRIFIN, OR13C8, OR56B1, NKTR, EBLN2, N4BP2, TMEM106A, TAS2R46, OR52H1, NPIPB6, NPIPB9, SPDYE1, ZNF782, CNTRL, VPS13C, ITGA4, CD33, TAS2R19,
CHST12, SPDYE9, TAS2R41, C16orf54, GPR52, SPDYE21, ANKRD36B, CLEC12B, ATP8B4, TAS2R30, TAS2R9, SPDYE16, SUMO4, CCDC200, CLEC12A, OR2AK2, OR2L8, LRTM3, POU5F2, DMXL2, FAM217A, GAB3, OR13D1, GCNT7, TAS2R13,
SPDYE5, LRRC28, HSH2D, OR13C2, ARID1B, TAS2R31, OR52N5, OR13C9, TAS2R50, BAHCC1, OR13F1, PDE7A, TAS2R20, PTEN, NEGR1, ZNF852, OR13C3, CERKL, ADGRE2, DOCK2, PIKFYVE, OR52N1, MYCBP2, OR5B21, ZNF66,
LPAR4, TAS2R43, MIS18BP1, CD84, OR13C4, MED12L, CD96, TAS2R60, ANKRD36, SHPRH, TSPAN32, OCLM, NCKAP1L, OR13C5, PAN3, TSPAN16, INSYN2B, MPHOSPH9, TEC, GPR174, BTBD18, PRR23E, KMT2C, TET2, C11orf21

Gene list: NEGR1-IT1
